Organism: Homo sapiens
Source: DSigDB
Evidence: PubChem bioassay activity

Targets (5):
- AR (androgen receptor): Ratio Potency (uM) 8.48517 uM
- PPARD (peroxisome proliferator activated receptor delta)
- VDR (vitamin D receptor)
- NR3C1 (nuclear receptor subfamily 3 group C member 1)
- PPARG (peroxisome proliferator activated receptor gamma)

Compound: SULBACTAM
